PRPP biosynthesis I
Mus musculus, MouseCyc, ConsensusPathDB

Genes (6):
Prps1, Prps2, Prps1l1, Prpsap2, Prpsap1, Prps1l3
